# Photoreceptor cell, Retina

Organism: Homo sapiens
Source: CellMarker 2.0
Tissue: Retina
Condition: normal

Marker genes (9):
- Recoverin: experiment (PMID 28691584)
- Peripherin: experiment (PMID 28691584)
- PRRT2 (proline rich transmembrane protein 2): reported as PKC; experiment (PMID 28691584)
- Nestin: experiment (PMID 28691584)
- CRX (cone-rod homeobox): experiment (PMID 28691584)
- RPE65 (retinoid isomerohydrolase RPE65): experiment (PMID 28691584)
- RCVRN (recoverin): experiment (PMID 32023475)
- Rhodopsin: experiment (PMID 28691584)
- OTX2 (orthodenticle homeobox 2): experiment (PMID 32023475)

Cell Ontology: CL:0000210
Papers: Fibrin gel as a scaffold for photoreceptor cells differentiation from conjunctiva mesenchymal stem cells in retina tissue engineering. Artificial cells, nanomedicine, and biotechnology 2017 (PMID 28691584) | Single-Cell Transcriptomic Comparison of Human Fetal Retina, hPSC-Derived Retinal Organoids, and Long-Term Retinal Cultures. Cell reports 2020 (PMID 32023475)
